scavenger receptor activity (GO:0005044)
Homo sapiens, miEAA, GO Annotations indirect mature

microRNAs (204):
hsa-let-7a-5p, hsa-let-7b-5p, hsa-let-7c-5p, hsa-let-7d-5p, hsa-let-7e-5p, hsa-let-7f-5p, hsa-let-7g-5p, hsa-let-7i-5p, hsa-miR-1-3p, hsa-miR-100-5p, hsa-miR-101-5p, hsa-miR-106a-3p, hsa-miR-10a-5p, hsa-miR-1247-3p, hsa-miR-1249-3p, hsa-miR-1253, hsa-miR-125a-5p, hsa-miR-125b-5p, hsa-miR-1268a, hsa-miR-1268b, hsa-miR-1303, hsa-miR-1305, hsa-miR-1343-3p, hsa-miR-1343-5p, hsa-miR-136-5p,
hsa-miR-142-5p, hsa-miR-148a-3p, hsa-miR-148b-3p, hsa-miR-152-3p, hsa-miR-155-5p, hsa-miR-16-5p, hsa-miR-1827, hsa-miR-185-5p, hsa-miR-1910-3p, hsa-miR-195-5p, hsa-miR-197-3p, hsa-miR-205-3p, hsa-miR-205-5p, hsa-miR-222-3p, hsa-miR-223-3p, hsa-miR-26b-5p, hsa-miR-29b-2-5p, hsa-miR-302c-3p, hsa-miR-30a-3p, hsa-miR-30c-1-3p, hsa-miR-30c-2-3p, hsa-miR-30d-3p, hsa-miR-30e-3p, hsa-miR-3116, hsa-miR-3121-5p,
hsa-miR-3140-3p, hsa-miR-3154, hsa-miR-3174, hsa-miR-3187-3p, hsa-miR-3190-5p, hsa-miR-3192-5p, hsa-miR-323b-5p, hsa-miR-324-5p, hsa-miR-335-3p, hsa-miR-335-5p, hsa-miR-338-3p, hsa-miR-338-5p, hsa-miR-340-5p, hsa-miR-345-3p, hsa-miR-361-5p, hsa-miR-3610, hsa-miR-3612, hsa-miR-3617-3p, hsa-miR-3619-3p, hsa-miR-3658, hsa-miR-365a-3p, hsa-miR-374a-3p, hsa-miR-3927-3p, hsa-miR-3929, hsa-miR-3942-3p,
hsa-miR-410-5p, hsa-miR-4276, hsa-miR-4282, hsa-miR-4319, hsa-miR-4324, hsa-miR-4327, hsa-miR-433-3p, hsa-miR-4424, hsa-miR-4434, hsa-miR-4438, hsa-miR-4446-5p, hsa-miR-4458, hsa-miR-4478, hsa-miR-448, hsa-miR-4495, hsa-miR-4500, hsa-miR-4502, hsa-miR-450b-5p, hsa-miR-4516, hsa-miR-4517, hsa-miR-4524a-3p, hsa-miR-4529-5p, hsa-miR-4537, hsa-miR-455-3p, hsa-miR-455-5p,
hsa-miR-4649-3p, hsa-miR-4650-3p, hsa-miR-4662a-5p, hsa-miR-4722-5p, hsa-miR-4723-5p, hsa-miR-4732-3p, hsa-miR-4735-5p, hsa-miR-4755-5p, hsa-miR-4768-3p, hsa-miR-4775, hsa-miR-4786-5p, hsa-miR-4793-3p, hsa-miR-485-5p, hsa-miR-486-3p, hsa-miR-490-3p, hsa-miR-494-5p, hsa-miR-4999-3p, hsa-miR-5006-3p, hsa-miR-501-5p, hsa-miR-508-5p, hsa-miR-5091, hsa-miR-520f-3p, hsa-miR-545-3p, hsa-miR-548q, hsa-miR-5590-3p,
hsa-miR-5683, hsa-miR-5694, hsa-miR-5696, hsa-miR-5698, hsa-miR-5703, hsa-miR-5739, hsa-miR-576-3p, hsa-miR-579-3p, hsa-miR-590-3p, hsa-miR-6081, hsa-miR-615-3p, hsa-miR-6499-3p, hsa-miR-650, hsa-miR-6501-3p, hsa-miR-6511a-5p, hsa-miR-6512-3p, hsa-miR-6516-3p, hsa-miR-6516-5p, hsa-miR-659-3p, hsa-miR-661, hsa-miR-664b-3p, hsa-miR-665, hsa-miR-670-5p, hsa-miR-6720-5p, hsa-miR-6731-5p,
hsa-miR-6741-5p, hsa-miR-6742-3p, hsa-miR-6746-5p, hsa-miR-6751-5p, hsa-miR-6752-5p, hsa-miR-6761-5p, hsa-miR-6770-5p, hsa-miR-6771-5p, hsa-miR-6783-3p, hsa-miR-6788-5p, hsa-miR-6795-5p, hsa-miR-6796-3p, hsa-miR-6803-5p, hsa-miR-6807-5p, hsa-miR-6808-5p, hsa-miR-6831-5p, hsa-miR-6835-5p, hsa-miR-6842-5p, hsa-miR-6849-3p, hsa-miR-6850-3p, hsa-miR-6852-5p, hsa-miR-6866-5p, hsa-miR-6870-5p, hsa-miR-6872-3p, hsa-miR-6878-5p,
hsa-miR-6884-5p, hsa-miR-6887-5p, hsa-miR-6893-5p, hsa-miR-7-5p, hsa-miR-7108-3p, hsa-miR-7110-5p, hsa-miR-7111-5p, hsa-miR-7151-3p, hsa-miR-7160-5p, hsa-miR-744-5p, hsa-miR-766-3p, hsa-miR-769-5p, hsa-miR-7703, hsa-miR-7851-3p, hsa-miR-8064, hsa-miR-8085, hsa-miR-8485, hsa-miR-877-3p, hsa-miR-877-5p, hsa-miR-9-5p, hsa-miR-92a-3p, hsa-miR-939-3p, hsa-miR-939-5p, hsa-miR-940, hsa-miR-96-3p,
hsa-miR-96-5p, hsa-miR-98-5p, hsa-miR-99a-3p, hsa-miR-99b-3p
